microRNA family: miR-615-3p
Species: Homo sapiens
Database: TargetScan Human 7.2
Method: predicted from conserved seed matches in 3' UTRs; 8mer sites are usually the strongest, then 7mer-m8 and 7mer-A1

Predicted targets whose best site is 7mer-a1 (3):
- IGF2 (insulin like growth factor 2)
- KATNIP (katanin interacting protein)
- PSMD11 (proteasome 26S subunit, non-ATPase 11)

Predicted targets whose best site is 7mer-m8 (8):
ARFGAP1, FBXW2, GBX2, MAPT, MYLK2, SHANK3, TLE2, TM9SF2

Predicted targets whose best site is 8mer (4):
BLOC1S1, LRRC73, MEF2A, SMARCE1
